ZNF618 (zinc finger protein 618)
Homo sapiens, ChEA3 tissue library, liver

Content: genes co-expressed with the factor in samples of this tissue

Co-expressed genes (300):
CDC42BPB, HIP1, DAB2IP, ZC3H7B, BAZ2A, SAMD4B, SMG7, CRMP1, APP, TRRAP, RAI1, MECP2, ABL1, ANO8, EVC, DOCK6, PHLDB1, PKD1, EP400, BCL9, SETD1B, BAHCC1, WIZ, PTPRF, TRAF3,
PRRC2B, SIPA1L3, ADCY6, PRRC2A, MED12, PKD1P1, ARHGEF17, CIC, SKI, MMP11, NUAK1, NOTCH2, JADE2, TEAD2, ZMIZ1, GPR107, ANKRD11, ANKRD52, CRTC1, PLXND1, SRCAP, NACC1, ZNF142, HNRNPUL1, ARHGEF11,
KCTD15, RNF213, SYNGAP1, CAMSAP1, ZSWIM4, ERC1, SACK1H, NOTCH3, TNRC18, SMARCA4, MEGF8, PCNX3, UBAP2L, C2CD4C, CREBBP, SIN3B, PACS2, MARK4, FOXK1, TRIO, NPLOC4, ZNF609, DIDO1, SEC16A, SPTAN1,
HTT, ADAR, NUP214, ARNT2, RAPGEF1, NSD1, TBC1D9B, BRD4, BRPF3, ZC3H4, NCOR2, DNM1, NACC2, SETD5, ATN1, MYO9B, HOMER3, TMEM132A, IPO9, BICC1, SETD1A, CTNND1, UNC5B, KIFC3, ITGB5,
PLXNA1, DOT1L, MAP4, CFTR, ZNF532, OGT, MAU2, MBD6, RP11-178C3.7, KMT2D, MAML1, FGFR2, TSC2, WNK1, BTBD2, HCFC1, PIP5K1C, GPSM1, PRR12, TLE5, SULF1, RBM15B, ANKS6, NDST1, ZNF384,
KIAA0930, TAOK2, NOTCH1, KIRREL1, SCTR, PKD1P6, DROSHA, PPP1R37, CTDSP2, FAM168B, ZNF496, NEO1, U2AF2, TGOLN2, STK35, HDAC7, ABCA2, CASC3, AQP1, NFIX, ZNF664, LENG8, SCAF1, ARHGAP39, SOCS7,
UPF1, TP53BP1, UBN1, ZMIZ2, PPP1R26, SCRIB, USP22, EHMT1, HMGXB3, ATXN1L, SARM1, ATF6B, TSC1, FYCO1, HNF1B, PLEC, FRMD4A, SP1, CAD, ARF3, SYNPO, THBS2, ATXN2L, TAL2, NISCH,
GATAD2A, FBXO10, COL4A1, SBF1, POGZ, TCF20, DNAAF9, INTS1, KDM2A, MTCL2, PMEPA1, ZZEF1, DOCK1, TNFAIP2, KLHL36, EIF4G1, PLXDC1, KIF3B, GOLGA2, FGD1, PLXNB2, FARP1, SYMPK, ENAH, PI4KA,
DVL3, KHSRP, SSH1, TAF4, KATNIP, COL4A2, CIZ1, ZNF516, TBC1D3P1, DCTN1, TMEM131, FAM168A, PDGFRB, FMNL3, HUWE1, MAMLD1, TNPO2, OR10Q1, FGFR3, TNS1, DCDC2, EP300, ADGRA2, ZNF282, NCOA6,
MTA1, ZNF740, WNK2, RPRD2, FAM120A, ZNF512B, PACS1, CCDC40, INTS3, COL18A1, ANKRD17, COL10A1, GATAD2B, SH3PXD2B, MDC1, PPIP5K1, PRKCA, AGAP1, CCDC93, SMARCC2, SMARCC1, ZNF623, GOLGA3, MPRIP, BICRA,
SRRM2, CHD3, MAPKAPK2, PCDHGC5, PALD1, SH3BP5L, GABBR1, OBSCN, RNF44, PRPF8, SCARF2, RGP1, ULK1, EVI5L, MYO1C, PRRC2C, HIP1R, SNRNP200, CSNK1E, CENPB, FAM193A, SH3RF3, ZNF865, SF1, HGSNAT,
GARRE1, MYO10, PTBP1, FBXW2, ARID1A, ZNF236, SLC16A8, RP11-958N24.1, GTF2IRD1, THY1, MLLT1, ANKFY1, DLG3, ELFN2, PIK3R2, POSTN, CNOT12, PIEZO1, TACC1, CPSF1, CALD1, ANGPTL2, RPL28, CICP14, UVSSA
